pentylthio-TZTP
Homo sapiens, Probes & Drugs

Targets (4):
- CHRM1 (cholinergic receptor muscarinic 1): agonist; biochemical pActivity 8.6
- CHRM2 (cholinergic receptor muscarinic 2): agonist; biochemical pActivity 7.9
- CHRM3 (cholinergic receptor muscarinic 3): agonist; biochemical pActivity 8.1
- CHRM4 (cholinergic receptor muscarinic 4): agonist; biochemical pActivity 8.7
